Set: Phyllodes Tumor
Species: Homo sapiens
Database: Enrichr library DisGeNET
Set type: genes associated with a disease
Resource: https://www.disgenet.org

Genes (61):
- AR (androgen receptor)
- CA9 (carbonic anhydrase 9)
- CCL19 (C-C motif chemokine ligand 19)
- CCND1 (cyclin D1)
- CDKN2A (cyclin dependent kinase inhibitor 2A)
- CKAP4 (cytoskeleton associated protein 4)
- CXCL12 (C-X-C motif chemokine ligand 12)
- CXCR4 (C-X-C motif chemokine receptor 4)
- DCN (decorin)
- EGFR (epidermal growth factor receptor)
- ERBB2 (erb-b2 receptor tyrosine kinase 2)
- ESR1 (estrogen receptor 1)
- ESR2 (estrogen receptor 2)
- FHIT (fragile histidine triad diadenosine triphosphatase)
- FLNA (filamin A)
- FOXC2 (forkhead box C2)
- GEMIN2 (gem nuclear organelle associated protein 2)
- HIF1A (hypoxia inducible factor 1 subunit alpha)
- HMGA2 (high mobility group AT-hook 2)
- HOXB13 (homeobox B13)
- IGF1R (insulin like growth factor 1 receptor)
- IMPACT (impact RWD domain protein)
- KIT (KIT proto-oncogene, receptor tyrosine kinase)
- KMT2D (lysine methyltransferase 2D)
- MED12 (mediator complex subunit 12)
- MIR155 (microRNA 155)
- MIR21 (microRNA 21)
- MIR335 (microRNA 335)
- MLH1 (mutL homolog 1)
- MMP2 (matrix metallopeptidase 2)
- MMP9 (matrix metallopeptidase 9)
- MTOR (mechanistic target of rapamycin kinase)
- MYC (MYC proto-oncogene, bHLH transcription factor)
- NFKB1 (nuclear factor kappa B subunit 1)
- NHERF2 (NHERF family PDZ scaffold protein 2)
- NR3C1 (nuclear receptor subfamily 3 group C member 1)
- NRAS (NRAS proto-oncogene, GTPase)
- NTRK1 (neurotrophic receptor tyrosine kinase 1)
- PDGFRA (platelet derived growth factor receptor alpha)
- PIK3CA (phosphatidylinositol-4,5-bisphosphate 3-kinase catalytic subunit alpha)
- PIK3CB (phosphatidylinositol-4,5-bisphosphate 3-kinase catalytic subunit beta)
- PIK3CD (phosphatidylinositol-4,5-bisphosphate 3-kinase catalytic subunit delta)
- PIK3CG (phosphatidylinositol-4,5-bisphosphate 3-kinase catalytic subunit gamma)
- PRAME (PRAME nuclear receptor transcriptional regulator)
- PRKG1 (protein kinase cGMP-dependent 1)
- RARA (retinoic acid receptor alpha)
- RASSF1 (Ras association domain family member 1)
- RPE65 (retinoid isomerohydrolase RPE65)
- S100A4 (S100 calcium binding protein A4)
- SCAF11 (SR-related CTD associated factor 11)
- SETD2 (SET domain containing 2, histone lysine methyltransferase)
- SIK1 (salt inducible kinase 1)
- SIK1B
- SLC22A3 (solute carrier family 22 member 3)
- SPARC (secreted protein acidic and cysteine rich)
- TERT (telomerase reverse transcriptase)
- TP53 (tumor protein p53)
- TP63 (tumor protein p63)
- TWIST1 (twist family bHLH transcription factor 1)
- UVRAG (UV radiation resistance associated)
- ZEB2 (zinc finger E-box binding homeobox 2)
